Organism: Homo sapiens
Source: HGNC gene groups

Members (5):
- UPF3B (UPF3B regulator of nonsense mediated mRNA decay)
- DHX34 (DExH-box helicase 34)
- UPF1 (UPF1 RNA helicase and ATPase)
- SMG1 (SMG1 nonsense mediated mRNA decay associated PI3K related kinase)
- UPF2 (UPF2 regulator of nonsense mediated mRNA decay)

Further genes annotated to more specific terms (5):
- MAGOHB (mago homolog B, exon junction complex subunit)
- RBM8A (RNA binding motif protein 8A)
- CASC3 (CASC3 exon junction complex subunit)
- MAGOH (mago homolog, exon junction complex subunit)
- EIF4A3 (eukaryotic translation initiation factor 4A3)

Gene group: DECID complex
References: PMID:25220460, PMID:21965535.
Identifier: HGNC group 1964
Child terms with annotated genes: Exon junction complex (5)
